GO term: innate immune response
Species: Canis lupus familiaris
Database: Gene Ontology annotations
Description: Innate immune responses are defense responses mediated by germline encoded components that directly recognize components of potential pathogens.
Identifier: GO:0045087
Synonyms: innate immunity; nonspecific immune response
Parent terms: is a immune response; is a defense response to symbiont
Child terms with annotated genes: complement activation, lectin pathway (7); innate immune response in mucosa (16); natural killer cell mediated immunity (22); natural killer cell activation involved in immune response (10); complement activation, alternative pathway (2); response to type I interferon (41); response to type II interferon (48); response to type III interferon (2); host-mediated suppression of symbiont invasion (19); antifungal innate immune response (9); antibacterial innate immune response (10); antiviral innate immune response (55); complement activation, GZMK pathway (8)
Aspect: biological process
Evidence codes: IBA biological aspect of ancestor; IEA electronic annotation

Genes annotated directly (2):
- A0A8I3P4D6: involved in, IEA; IBA
- WFDC2 (WAP four-disulfide core domain 2): involved in, IEA; IBA

Genes annotated directly: involved in, IBA; IEA (42):
- A0A8I3MYC2
- A0A8I3N0G2
- A0A8I3N9P3
- A0A8I3Q0X8
- A0A8I3S1E4
- ADAM15 (ADAM metallopeptidase domain 15)
- ALPK1 (alpha kinase 1)
- ANKHD1 (ankyrin repeat and KH domain containing 1)
- ANKRD17 (ankyrin repeat domain 17)
- BPI (bactericidal permeability increasing protein)
- BST2 (bone marrow stromal cell antigen 2)
- CRP (C-reactive protein)
- ECSIT (ECSIT signaling integrator)
- FCER1G (Fc epsilon receptor Ig)
- IFGGB2 (interferon-inducible GTPase 1-like)
- IFGGC1 (interferon-inducible GTPase 1-like)
- IFNL1 (interferon lambda 1)
- IFNL3 (interferon lambda 3)
- IL29L (interleukin 29-like)
- IRAK1 (interleukin 1 receptor associated kinase 1)
- ISG15 (ISG15 ubiquitin like modifier)
- LBP (lipopolysaccharide binding protein)
- LOC100684769 (immunity-related GTPase family M protein 1)
- LOC481472 (T-cell-specific guanine nucleotide triphosphate-binding protein 2-like)
- MALT1 (MALT1 paracaspase)
- MFHAS1 (multifunctional ROCO family signaling regulator 1)
- MYD88 (MYD88 innate immune signal transduction adaptor)
- PI3 (peptidase inhibitor 3)
- PTX3 (pentraxin 3)
- RARRES2 (retinoic acid receptor responder 2)
- REL (REL proto-oncogene, NF-kB subunit)
- RELA (RELA proto-oncogene, NF-kB subunit)
- RELB (RELB proto-oncogene, NF-kB subunit)
- RIPK2 (receptor interacting serine/threonine kinase 2)
- SHFL (shiftless antiviral inhibitor of ribosomal frameshifting)
- TIFA (TRAF interacting protein with forkhead associated domain)
- TRIM10 (tripartite motif containing 10)
- TRIM27 (tripartite motif containing 27)
- TRIM56 (tripartite motif containing 56)
- TRIM59 (tripartite motif containing 59)
- UBA7 (ubiquitin like modifier activating enzyme 7)
- WFDC3 (WAP four-disulfide core domain 3)

Genes annotated directly: involved in, IEA (82):
- A0A8I3NXX5
- A0A8I3P7P1
- A0A8I3PE15
- A0A8I3PQV6
- A0A8I3RZU6
- A0A8I3S021
- A0A8I3S610
- A0A8I3S628
- A0A8I3S9K4
- BCL10 (BCL10 immune signaling adaptor)
- BPIFA1 (BPI fold containing family A member 1)
- BPIFC (BPI fold containing family C)
- C2 (complement C2)
- CAMP (cathelicidin antimicrobial peptide)
- CBD131 (beta-defensin 43)
- CLEC5A (C-type lectin domain containing 5A)
- CLEC7A (C-type lectin domain containing 7A)
- CSF1 (colony stimulating factor 1)
- CYBC1 (cytochrome b-245 chaperone 1)
- CYLD (CYLD lysine 63 deubiquitinase)
- DEFB105A (defensin, beta 105A)
- DEFB110 (defensin beta 110)
- DEFB112 (defensin beta 112)
- DEFB113 (defensin beta 113)
- DEFB114 (defensin beta 114)
- DEFB116 (defensin beta 116)
- DEFB118 (defensin beta 118)
- DEFB121 (defensin beta 121)
- DEFB122 (beta-defensin 122)
- DEFB123 (defensin, beta 123)
- DEFB124 (defensin beta 124)
- DEFB125 (defensin beta 125)
- DEFB128 (defensin beta 128)
- DEFB132 (defensin beta 132)
- DEFB135 (defensin beta 135)
- GBP1 (guanylate binding protein 1)
- H9GWQ9
- HERC5 (HECT and RLD domain containing E3 ubiquitin protein ligase 5)
- IFIH1 (interferon induced with helicase C domain 1)
- INAVA (innate immunity activator)
- IRAK4 (interleukin 1 receptor associated kinase 4)
- IRF3 (interferon regulatory factor 3)
- JCHAIN (joining chain of multimeric IgA and IgM)
- LCN2 (lipocalin 2)
- LOC102151692 (antileukoproteinase-like)
- LOC119879418 (beta-defensin 107A-like)
- LY86 (lymphocyte antigen 86)
- LY96 (lymphocyte antigen 96)
- MAVS (mitochondrial antiviral signaling protein)
- MSRB1 (methionine sulfoxide reductase B1)
- NLRC5 (NLR family CARD domain containing 5)
- NLRP1 (NLR family pyrin domain containing 1)
- NOD2 (nucleotide binding oligomerization domain containing 2)
- NQO1 (NAD(P)H quinone dehydrogenase 1)
- OTULIN (OTU deubiquitinase with linear linkage specificity)
- PGLYRP1 (peptidoglycan recognition protein 1)
- PLD3 (phospholipase D family member 3)
- PML (PML nuclear body scaffold)
- POLR3A (RNA polymerase III subunit A)
- PPP1R14B (protein phosphatase 1 regulatory inhibitor subunit 14B)
- PYCARD (PYD and CARD domain containing)
- RIOK3 (RIO kinase 3)
- RNASET2 (ribonuclease T2)
- SH2D1A (SH2 domain containing 1A)
- SKP2 (S-phase kinase associated protein 2)
- SLPI (secretory leukocyte peptidase inhibitor)
- SYK (spleen associated tyrosine kinase)
- TLR1 (toll like receptor 1)
- TLR2 (toll like receptor 2)
- TLR3 (toll like receptor 3)
- TLR4 (toll like receptor 4)
- TLR9 (toll like receptor 9)
- TRAF3 (TNF receptor associated factor 3)
- TRAF6 (TNF receptor associated factor 6)
- TRIM14 (tripartite motif containing 14)
- TRIM25 (tripartite motif containing 25)
- TRIM28 (tripartite motif containing 28)
- TRIM32 (tripartite motif containing 32)
- TRIM8 (tripartite motif containing 8)
- TRIM80 (tripartite motif containing 80)
- UBE2L6 (ubiquitin conjugating enzyme E2 L6)
- USP10 (ubiquitin specific peptidase 10)

Genes annotated directly: involved in, IBA (35):
A0A8I3N4P7 A0A8I3N9D9 A0A8I3RYT8 BSPRY CYBA LOC119864875 LOC119868827 LOC485143 LOC608075 MEFV RFPL4A RFPL4B RNF39 TRIM21 TRIM22 TRIM38 TRIM4 TRIM41 TRIM44 TRIM50 TRIM52 TRIM54 TRIM55 TRIM58 TRIM6
TRIM62 TRIM63 TRIM68 TRIM7 TRIM77 TRIML1 TRIML2 WFDC10A WFDC13 WFDC5

Further genes annotated to more specific terms (165):
OAS1 MASP2 JAK1 LOC606890 NCK1 MORC3 ATAD3A C3 A0A8I3NGE8 P81255 H2BC21 A0A8I3NWA6 LYST KLRK1 PHB1 LOC477518 LOC119864113 LOC119868926 A0A8I3PU14 CFP TFEB KAT2A IL33 LOC119877539 DUS2
KIF5B ROMO1 LOC100683099 CGAS LOC475935 USP44 AKAP1 TNF DAPK3 DEFB119 CARD8 IFNAR2 CLPB C8G SIN3A DEFB1 NMBR IFIT2 DHX35 NFKBIZ LRRC15 C9 PBLD DHX58 DEFB136
MBL1 C8B USP20 RNF135 ARL8B OAS2 CITED1 CD244 NUB1 VAV1 TMEFF1 C8A LOC119877882 A0A8I3QW15 EPRS1 RPL13A IFNA5 SERINC5 A0A8I3NJ60 LOC100683567 STAT2 LTF PIK3CB CELSR3 SP100
EPX IFIT3 H2BC26 SNCA LOC100686162 IFNGR1 PVR SHMT2 KLRD1 LOC119876809 SERINC3 SYNCRIP CALCOCO2 STAT1 CLDN2 C5 APOA4 A0A8I3SC01 TRIM11 TRIM65 CFB C7 A0A8I3PWM3 KYNU OAS3
CARD9 CORO1A IFNG UMOD A0A8I3PXC6 DHX16 IL12RB1 DHX15 AIF1 CAMK2A MYO1F IFNAR1 WNT5A LOC611406 LOC100683252 A0A8I3NV88 CD2 PLCG2 FCN2 IKBKE LOC119864110 LOC483396 OTUD4 COLEC11 LOC100683045
A0A8I3PNS2 IL23R SLC15A2 DUOX1 GZMB O97945 SETD2 CX3CR1 H2BC15 PDE12 CXCL10 H2BC3 COLEC10 CXCL16 MASP1 SMPD1 PLA2G1B CEBPG SENP7 BPIFB1 IRF1 DLA-DQA1 PLEKHM2 A0A8I3PS44 LOC119866326
DAPK1 HCST NECTIN2 RPS6KB1 A0A8I3S6W3 A0A8I3S711 LOC119864112 A0A8I3P952 CYP27B1 RASGRP4 NLRP6 LOC119864114 CD200 CIITA LOC488947
